Organism: Mus musculus
Source: miEAA, GO Annotations indirect mature

microRNAs (25):
mmu-miR-34b-5p mmu-miR-3072-3p mmu-miR-709 mmu-miR-182-5p mmu-miR-466m-3p mmu-miR-1969 mmu-miR-342-5p mmu-miR-150-5p mmu-miR-214-3p mmu-miR-301b-3p mmu-miR-466f-3p mmu-miR-181b-5p mmu-miR-29b-1-5p mmu-miR-362-3p mmu-miR-101a-3p mmu-miR-466o-3p mmu-miR-149-5p mmu-miR-466i-3p mmu-miR-155-5p mmu-let-7b-5p mmu-miR-384-3p mmu-miR-421-5p mmu-miR-205-5p mmu-miR-329-3p mmu-miR-199a-3p

microRNA set: establishment of protein localization to mitochondrion (GO:0072655)
